# 16365062-table2

Organism: Homo sapiens
Source: Harmonizome dataset GeneSigDB Published Gene Signatures
Set type: PubMedID
Association: gene-PubMedID associations by PubMedID of publication reporting gene signature
Measurement: association by data aggregation

Genes (53):
ACSL3, ALDH1A3, ANP32A, AOX1, APOBEC3G, ARHGEF1, CCN3, CDKN1A, COL13A1, COL1A1, COL6A3, CXCL8, DNAJB6, DPP4, F12, FN1, FST, GSTZ1, H1-2, H2AC4, H2BC21, H3C10, H3C4, HPGD, IGFBP3,
IGFBP5, IL27RA, INHBA, INSIG1, IRF7, ITGB2, JUNB, LDLR, LIF, MGST3, MMP13, NOX5, NPC2, NQO1, NTSR1, PLPP3, PTX3, PXN, RSL1D1, SCD, SPARC, SQLE, SQSTM1, TFCP2, TM4SF1,
TM7SF2, TMX4, TUFT1

Study: PMID:16365062
Link: http://genesigdb.org/genesigdb/signaturedetail.jsp?signatureId=16365062-table2
